PE(22:5(7Z,10Z,13Z,16Z,19Z)/18:3(6Z,9Z,12Z))
Homo sapiens, Harmonizome dataset HMDB Metabolites of Enzymes

Link: http://www.hmdb.ca/metabolites/HMDB09655
Set type: metabolite
Association: protein-metabolite associations by manual literature curation
Measurement: association by literature curation

Genes (42):
- PLA2G12B (phospholipase A2 group XIIB)
- PLA2G4B (phospholipase A2 group IVB)
- PISD (phosphatidylserine decarboxylase)
- PEBP1 (phosphatidylethanolamine binding protein 1)
- PLSCR3 (phospholipid scramblase 3)
- PLA2G5 (phospholipase A2 group V)
- ATP8B3 (ATPase phospholipid transporting 8B3)
- ATP8B1 (ATPase phospholipid transporting 8B1)
- NAPEPLD (N-acyl phosphatidylethanolamine phospholipase D)
- ATP8A1 (ATPase phospholipid transporting 8A1)
- PLA2G10 (phospholipase A2 group X)
- PLSCR4 (phospholipid scramblase 4)
- ATP10B (ATPase phospholipid transporting 10B (putative))
- PLA2G6 (phospholipase A2 group VI)
- ATP8A2 (ATPase phospholipid transporting 8A2)
- PLD2 (phospholipase D2)
- PLA2G1B (phospholipase A2 group IB)
- ABHD4 (abhydrolase domain containing 4, N-acyl phospholipase B)
- ATP10A (ATPase phospholipid transporting 10A (putative))
- ATP11A (ATPase phospholipid transporting 11A)
- PLA2G4A (phospholipase A2 group IVA)
- PLTP (phospholipid transfer protein)
- ATP8B2 (ATPase phospholipid transporting 8B2)
- PLA2G3 (phospholipase A2 group III)
- ATP11C (ATPase phospholipid transporting 11C (ATP11C blood group))
- PLD4 (phospholipase D family member 4)
- ATP10D (ATPase phospholipid transporting 10D (putative))
- PLSCR1 (phospholipid scramblase 1)
- PEBP4 (phosphatidylethanolamine binding protein 4)
- CEPT1 (choline/ethanolamine phosphotransferase 1)
- SELENOI (selenoprotein I)
- ATP8B4 (ATPase phospholipid transporting 8B4 (putative))
- PLA2G2F (phospholipase A2 group IIF)
- ATP11B (ATPase phospholipid transporting 11B (putative))
- ATP9A (ATPase phospholipid transporting 9A)
- PLD1 (phospholipase D1)
- PLSCR5 (phospholipid scramblase family member 5)
- PLA2G2E (phospholipase A2 group IIE)
- PLD3 (phospholipase D family member 3)
- PLSCR2 (phospholipid scramblase 2)
- PEMT (phosphatidylethanolamine N-methyltransferase)
- PLA2G2D (phospholipase A2 group IID)
